Organism: Homo sapiens
Source: miEAA, GO Annotations indirect mature

microRNAs (145):
hsa-let-7a-2-3p, hsa-let-7g-3p, hsa-miR-106a-5p, hsa-miR-106b-5p, hsa-miR-10a-5p, hsa-miR-1183, hsa-miR-1208, hsa-miR-1245b-3p, hsa-miR-1253, hsa-miR-125a-3p, hsa-miR-125a-5p, hsa-miR-128-3p, hsa-miR-129-5p, hsa-miR-135a-5p, hsa-miR-146a-5p, hsa-miR-148a-5p, hsa-miR-17-5p, hsa-miR-185-5p, hsa-miR-186-3p, hsa-miR-200b-3p, hsa-miR-200c-3p, hsa-miR-203a-3p, hsa-miR-204-5p, hsa-miR-205-5p, hsa-miR-20a-5p,
hsa-miR-20b-5p, hsa-miR-210-3p, hsa-miR-211-5p, hsa-miR-2117, hsa-miR-214-3p, hsa-miR-223-3p, hsa-miR-23a-3p, hsa-miR-23b-3p, hsa-miR-24-3p, hsa-miR-302a-3p, hsa-miR-302b-3p, hsa-miR-302c-3p, hsa-miR-302d-3p, hsa-miR-302e, hsa-miR-31-5p, hsa-miR-3121-5p, hsa-miR-3140-5p, hsa-miR-3191-5p, hsa-miR-329-5p, hsa-miR-331-3p, hsa-miR-335-5p, hsa-miR-33a-5p, hsa-miR-33b-5p, hsa-miR-345-3p, hsa-miR-346,
hsa-miR-34a-5p, hsa-miR-34c-3p, hsa-miR-369-3p, hsa-miR-372-3p, hsa-miR-373-3p, hsa-miR-374a-5p, hsa-miR-374b-5p, hsa-miR-374c-5p, hsa-miR-376c-3p, hsa-miR-383-3p, hsa-miR-3919, hsa-miR-3924, hsa-miR-3942-3p, hsa-miR-3978, hsa-miR-421, hsa-miR-423-5p, hsa-miR-425-5p, hsa-miR-4261, hsa-miR-4269, hsa-miR-4284, hsa-miR-4288, hsa-miR-429, hsa-miR-431-5p, hsa-miR-4422, hsa-miR-4438,
hsa-miR-4446-5p, hsa-miR-4452, hsa-miR-4477a, hsa-miR-4527, hsa-miR-4639-5p, hsa-miR-4640-5p, hsa-miR-4667-3p, hsa-miR-4668-5p, hsa-miR-4670-5p, hsa-miR-4680-3p, hsa-miR-4680-5p, hsa-miR-4709-5p, hsa-miR-4725-5p, hsa-miR-4726-5p, hsa-miR-4731-5p, hsa-miR-4735-5p, hsa-miR-4755-5p, hsa-miR-4756-3p, hsa-miR-4775, hsa-miR-493-5p, hsa-miR-5006-3p, hsa-miR-500a-3p, hsa-miR-5010-3p, hsa-miR-5088-3p, hsa-miR-5089-5p,
hsa-miR-512-3p, hsa-miR-519d-3p, hsa-miR-520a-3p, hsa-miR-520b-3p, hsa-miR-520c-3p, hsa-miR-520d-3p, hsa-miR-520e-3p, hsa-miR-520g-3p, hsa-miR-520h, hsa-miR-526b-3p, hsa-miR-5580-3p, hsa-miR-5589-5p, hsa-miR-5683, hsa-miR-5692b, hsa-miR-5692c, hsa-miR-584-5p, hsa-miR-590-3p, hsa-miR-618, hsa-miR-619-5p, hsa-miR-623, hsa-miR-632, hsa-miR-6503-5p, hsa-miR-6504-3p, hsa-miR-6506-5p, hsa-miR-6508-3p,
hsa-miR-651-3p, hsa-miR-6512-3p, hsa-miR-654-3p, hsa-miR-655-3p, hsa-miR-656-3p, hsa-miR-6720-5p, hsa-miR-6760-3p, hsa-miR-6807-5p, hsa-miR-6835-3p, hsa-miR-6844, hsa-miR-6849-3p, hsa-miR-6853-5p, hsa-miR-6871-3p, hsa-miR-7151-3p, hsa-miR-744-5p, hsa-miR-8068, hsa-miR-92a-3p, hsa-miR-93-3p, hsa-miR-93-5p, hsa-miR-98-5p

microRNA set: phospholipase activator activity (GO:0016004)
